Organism: Homo sapiens
Source: ChEA3 tissue library, all tissues
Content: genes co-expressed with the factor in samples of this tissue

Co-expressed genes (300):
CD300LF AMFR C16orf54 RNF168 IL7R KLRB1 LY9 SLAMF6 IL2RB NLRC3 SP110 JAML NCR1 PTPRC GIMAP6 RPS14P8 RHOH RP3-499B10.3 RBL2 CXCR4 TSC22D3 HCG4P11 NFKBIA TNFSF13B PIK3IP1
CTSW TRAF3IP3 TBC1D10C GVINP1 TXK CD247 ARHGAP15 TRAT1 GIMAP1 PCED1B TNFRSF25 IL16 LIMD2 AC000367.1 SEPTIN1 KLRC1 PTGDR ARHGAP9 ERN1 AD000671.6 ZAP70 DCAF11 PIK3CD CD52 STK17B
ANKRD44 TNFRSF18 CD3E ACAP1 DUSP1 DENND2D BTG1 CD69 IL2RG RASSF5 NSMCE1 DEF6 THEMIS B2M HLA-E SLFN5 KLF6 DGKA ACTBP6 C9orf78 SKAP1 ICAM3 TMC8 GMFG FLT3LG
CASP8 JAK3 RASAL3 RP11-564A8.8 LAT DOCK8 SP140L FGD3 ARHGEF3 KLRF2 CCR6 ARHGDIB ITK RIPOR2 AKNA RNF166 FYB1 KLRC4-KLRK1 TXNIP SLC25A45 HCLS1 CD28 RASA2 IKZF1 CDC42SE1
GIMAP5 TESPA1 CD2 PRKCH CARD8 CD53 PTPRCAP TCF7 STAP1 TNFAIP3 DOK2 DENND1C RP4-765C7.2 ZNF101 BTN3A1 LCP2 BTN3A3 TRBC2 CD96 IPCEF1 LSP1 APOOL IL12RB1 SELPLG CYTIP
SH2D1B ACTG1P15 NEK8 RGS1 KLRK1 AC241585.1 RP11-217O12.1 SELL ETS1 TAGAP RNPS1P1 GIMAP4 STK4 NLRC5 SASH3 PSD4 RP11-705C15.2 RP11-494K3.2 SP100 TRAC RAPGEF6 CD6 RP11-42D20.1 FCMR IL32
RAC2 ICOS RESF1 P2RY8 OR7D2 LDLRAP1 ACTL10 PARP8 CENPCP1 GIMAP2 ARHGAP45 PSMB9 CTD-2370N5.3 XXBAC-BPG248L24.12 IKZF3 LAX1 WIPF1 ACTG1P19 DOCK10 CD7 SLFN12L MGAT4A ITGAL CYTH4 RP11-109L13.1
NLRP1 PTPN22 EFCAB8 RSRP1 PLEKHF1 CCDC88C LCK CTB-133G6.1 CORO1A UBASH3A TMC6 RPL29P19 IRF2 SNX20 RP11-777J24.1 TNFAIP8 AP000936.1 RASGEF1B OSTF1 CTD-2521M24.4 TMEM71 USHBP1 APOBEC3D CTC-512J14.7 RPL39P5
RGL4 IL10RA PSTPIP1 RPL21P7 KRT86 FOS BTN3A2 ADCY7 CRLF3 RASGRP2 GPSM3 MAT2B IL23R RPL15P20 ARHGAP25 EVL CTC-484M2.1 TRADD DPEP2 RP11-599B13.6 ARL11 RP11-12M9.4 PTPN7 MDM4 RCSD1
CYTH1 GIMAP7 PPP1R15A AC245100.1 SLC12A9 CDC42SE2 HPSE SIGIRR INTS6L GSTK1 RPL34P27 PSME1 GPR174 MYADML TRABD2A IL27RA RGS14 SLA TRDC PYHIN1 EVI2B TRBV7-9 LCP1 SHKBP1 ACTBP1
RP11-267J23.1 DAZAP2 GPR65 IDO2 RP4-641G12.4 RPL3P12 PRSS30P HAUS1P2 RP11-564A8.4 TRGV4 LPAR5 TRBC1 TRIM22 PDZD7 JUNB ARHGEF1 RHOF AL078584.1 CD37 LINC00265-2P ATM RRN3P1 EEF1A1P10 ELF1 TCAF2
RP11-330L19.1 TMIGD2 XAF1 PLEKHM1P1 KLRD1 CARINH GABRA3 CCDC88B ARHGAP30 ZFP36 MYO1F NR1I3 CSTL1 CD5 SLC25A52 OR52N4 APBB1IP B3GAT2 PCSK7 SAMD3 TAPBPL PTGER4 HPGDS CPA5 HNRNPKP2

Transcription factor: SCML4 (Scm polycomb group protein like 4)
